Disease: primary autosomal recessive microcephaly 25
Species: Homo sapiens
Database: Rat Genome Database disease ontology annotations
Description: A primary autosomal recessive microcephaly that has material basis in homozygous mutation in the MAP11 gene on chromosome 7q22.
Identifier: DOID:0051036
Synonyms: MCPH25
Parent terms: is a autosomal recessive primary microcephaly
Evidence codes: IAGP association of genotype and phenotype

Genes annotated directly (1):
- TRAPPC14 (trafficking protein particle complex subunit 14): IAGP from ClinVar; IAGP from OMIM; IAGP from ClinVar PMID:25741868
